# protein transport along microtubule (GO:0098840)

Organism: Mus musculus
Source: miEAA, GO Annotations indirect mature

microRNAs (9):
mmu-miR-18a-5p, mmu-miR-466i-5p, mmu-miR-466k, mmu-miR-18b-5p, mmu-miR-466d-5p, mmu-miR-7b-5p, mmu-miR-466l-5p, mmu-miR-653-5p, mmu-let-7b-5p
